Phenotype: increased epididymal cell proliferation
Species: Mus musculus
Database: Mouse Genome Informatics, Mammalian Phenotype annotations of single-gene genotypes
Description: increase in the expansion rate of any epididymal cell population by cell division
Identifier: MP:0014192
Parent terms: is a abnormal epididymal cell proliferation
Child terms with annotated genes: increased epididymal epithelium cell proliferation (1)

Genes whose perturbation gives this phenotype (1):
- Gt(ROSA)26Sor (gene trap ROSA 26, Philippe Soriano): Gt(ROSA)26Sor<tm1.1(Loxl2)Acan>/Gt(ROSA)26Sor<tm1.1(Loxl2)Acan> PMID:25759215
